Disease: Glycogen storage disease type Ia
Species: Homo sapiens
Database: DisGeNET, all sources
UMLS: C2919796
Class: Disease or Syndrome

Score 0.3 or more (1):
- G6PC1 (glucose-6-phosphatase catalytic subunit 1)

Score below 0.1, mostly text-mined (9):
- HCA1 (Hypercalciuria, absorptive, 1)
- HYCC1 (hyccin PI4KA lipid kinase complex subunit 1)
- AAVS1 (adeno-associated virus integration site 1)
- APOB (apolipoprotein B)
- APOE (apolipoprotein E)
- ARSA (arylsulfatase A)
- SLC37A4 (solute carrier family 37 member 4)
- VWF (von Willebrand factor)
- G6PC3 (glucose-6-phosphatase catalytic subunit 3)
